Gene set: extrapyramidal
Species: Homo sapiens
Database: Harmonizome dataset GeneRIF Biological Term Annotations
Set type: biological term
Association: gene-biological term associations from literature-supported statements describing functions of genes
Measurement: association by literature curation

Genes (17):
- GRN (granulin precursor)
- TARDBP (TAR DNA binding protein)
- COMT (catechol-O-methyltransferase)
- AKT1 (AKT serine/threonine kinase 1)
- DCAF17 (DDB1 and CUL4 associated factor 17)
- RGS2 (regulator of G protein signaling 2)
- DRD3 (dopamine receptor D3)
- HTR2A (5-hydroxytryptamine receptor 2A)
- FBXO7 (F-box protein 7)
- SNCA (synuclein alpha)
- SLC6A3 (solute carrier family 6 member 3)
- DRD2 (dopamine receptor D2)
- ATP5PF (ATP synthase peripheral stalk subunit F6)
- PRNP (prion protein (Kanno blood group))
- PSEN1 (presenilin 1)
- CYP2D6 (cytochrome P450 family 2 subfamily D member 6 (gene/pseudogene))
- SLC16A2 (solute carrier family 16 member 2)
